GO term: cobalamin transport
Species: Bos taurus
Database: Gene Ontology annotations
Description: The directed movement of cobalamin (vitamin B12), a water-soluble vitamin characterized by possession of a corrin nucleus containing a cobalt atom, into, out of or within a cell, or between cells, by means of some agent such as a transporter or pore.
Identifier: GO:0015889
Synonyms: vitamin B12 transport
Parent terms: is a vitamin transport; is a nitrogen compound transport
Aspect: biological process
Evidence codes: IBA biological aspect of ancestor; IEA electronic annotation; ISS sequence or structural similarity

Genes annotated directly (6):
- TCN2 (transcobalamin 2): involved in, IEA; ISS; IBA
- CBLIF (cobalamin binding intrinsic factor): involved in, IEA; IBA
- AMN (amnion associated transmembrane protein): involved in, IEA
- TCN1 (transcobalamin 1): involved in, IEA; IBA
- CUBN (cubilin): involved in, IEA
- CD320 (CD320 molecule): involved in, ISS
